Organism: Homo sapiens
Source: Gene Ontology annotations
Aspect: cellular component
Evidence codes: IEA electronic annotation

Genes annotated directly (1):
- GABRA6 (gamma-aminobutyric acid type A receptor subunit alpha6): is active in, IEA

GO term: cerebellar Golgi cell to granule cell synapse
A synapse formed by a cerebellar Golgi cell synapsing on to a cerebellar granule cell.
Identifier: GO:0099192
Parent terms: is a synapse
